KXD1 (Homo sapiens): relations recorded in curated interaction databases

KXD1 interacts with AGGF1 (BioGRID) [PMID 33961781]; APPL1 (IntAct/BioGRID) [PMID 21988832]; ARHGDIG (IntAct/BioGRID) [PMID 25416956]; ATG12 (BioGRID) [PMID 33961781]; ATG16L1 (BioGRID) [PMID 33961781, 37689310]; ATG5 (BioGRID) [PMID 33961781]; BEGAIN (BioGRID) [PMID 33961781]; BFSP1 (BioGRID) [PMID 33961781]; BICD2 (BioGRID) [PMID 33961781]; BLOC1S1 (BioGRID) [PMID 33961781]; BLOC1S2 (BioGRID) [PMID 33961781]; BLOC1S5 (BioGRID) [PMID 33961781]; BORCS5 (BioGRID) [PMID 33961781]; BORCS6 (IntAct/BioGRID) [PMID 26186194, 28514442, 32296183, 33961781, 34079125]; BORCS7 (BioGRID) [PMID 33961781]; BORCS8 (BioGRID) [PMID 33961781]; C4orf46 (IntAct/BioGRID) [PMID 25416956, 32296183]; CAVIN1 (BioGRID) [PMID 33961781]; CCDC136 (IntAct/BioGRID) [PMID 28514442, 33961781]; CCDC185 (IntAct/BioGRID/HPRD) [PMID 16189514, 31515488]; CCDC33 (IntAct/BioGRID/HPRD) [PMID 16189514]; CCHCR1 (BioGRID) [PMID 33961781]; CDC42BPG (BioGRID) [PMID 33961781]; CDR2 (BioGRID) [PMID 33961781]; CDR2L (BioGRID) [PMID 33961781].
KXD1 interacts with CENPF (BioGRID) [PMID 33961781]; CENPH (BioGRID) [PMID 33961781]; CENPQ (BioGRID) [PMID 33961781]; CEP170P1 (IntAct/BioGRID) [PMID 16189514]; CEP19 (IntAct/BioGRID/HPRD) [PMID 16189514, 25416956, 32296183]; CEP250 (BioGRID) [PMID 33961781]; CEP55 (BioGRID) [PMID 33961781]; CEP63 (IntAct/BioGRID/HPRD) [PMID 16189514, 33961781]; CLUAP1 (BioGRID) [PMID 33961781]; CUX1 (BioGRID) [PMID 33961781]; CXCR6 (BioGRID) [PMID 33961781]; DTNBP1 (IntAct/BioGRID) [PMID 26186194, 28514442, 33961781]; DYRK2 (IntAct/BioGRID) [PMID 25416956]; EIPR1 (BioGRID) [PMID 33961781]; ELOA (IntAct/BioGRID) [PMID 32296183]; ELOA2 (IntAct/BioGRID/HPRD) [PMID 16189514]; EML1 (BioGRID) [PMID 33961781]; EML4 (BioGRID) [PMID 33961781]; EWSR1 (IntAct/BioGRID/HPRD) [PMID 16189514]; EXOC1 (IntAct/BioGRID) [PMID 28514442, 31413325, 33961781]; EXOC3 (IntAct/BioGRID) [PMID 28514442, 33961781]; EXOC4 (BioGRID) [PMID 33961781]; EXOC5 (IntAct/BioGRID) [PMID 25416956, 33961781]; EXOC6B (BioGRID) [PMID 33961781]; EXOC7 (IntAct/BioGRID/HPRD) [PMID 16189514, 32296183, 33961781].
KXD1 interacts with FXR2 (IntAct/BioGRID/HPRD) [PMID 16189514]; FYCO1 (BioGRID) [PMID 33961781]; GABARAPL1 (IntAct/BioGRID) [PMID 21516116, 32296183]; GCC2 (BioGRID) [PMID 33961781]; GIT2 (BioGRID) [PMID 33961781]; GOLGA3 (BioGRID) [PMID 33961781]; GPC6 (HPRD) [PMID 16189514]; HAUS1 (IntAct/BioGRID) [PMID 25416956]; HIP1 (BioGRID) [PMID 33961781]; HSF1 (BioGRID) [PMID 33961781]; IFT172 (BioGRID) [PMID 33961781]; IFT20 (IntAct/BioGRID/HPRD) [PMID 16189514, 25416956, 33961781]; IFT27 (HPRD) [PMID 16189514]; IFT57 (BioGRID) [PMID 33961781]; IFT74 (BioGRID) [PMID 33961781]; IFT80 (BioGRID) [PMID 33961781]; ING5 (IntAct/BioGRID/HPRD) [PMID 16189514, 32296183]; INSYN1 (BioGRID) [PMID 33961781]; ITSN2 (BioGRID) [PMID 22558309]; KCTD10 (BioGRID) [PMID 33961781]; KIF15 (BioGRID) [PMID 33961781]; KIF20A (BioGRID) [PMID 33961781]; KIF2C (BioGRID) [PMID 33961781]; KIF5A (BioGRID) [PMID 33961781]; KNSTRN (BioGRID) [PMID 33961781].
KXD1 interacts with KRT27 (BioGRID) [PMID 33961781]; KRT37 (BioGRID) [PMID 33961781]; KRT38 (BioGRID) [PMID 33961781]; KRT81 (IntAct/BioGRID/HPRD) [PMID 16189514]; LAMTOR1 (BioGRID) [PMID 33961781]; LAMTOR4 (BioGRID) [PMID 33961781]; LAMTOR5 (BioGRID) [PMID 33961781]; LMO3 (IntAct/BioGRID/HPRD) [PMID 16189514]; LNX1 (IntAct/BioGRID/HPRD) [PMID 16189514, 32296183]; LRRC45 (IntAct/BioGRID) [PMID 21516116, 25416956, 31515488]; LUZP1 (BioGRID) [PMID 33961781]; MAB21L3 (IntAct/BioGRID) [PMID 32296183]; MAP1LC3A (IntAct/BioGRID) [PMID 25416956, 32296183]; MAP1LC3B (IntAct/BioGRID/HPRD) [PMID 16189514, 25416956]; MCRS1 (IntAct/BioGRID/HPRD) [PMID 16189514, 32296183]; MID2 (BioGRID) [PMID 33961781]; MOB1A (IntAct/BioGRID/HPRD) [PMID 16189514, 32296183]; MPHOSPH9 (BioGRID) [PMID 33961781]; MYH7 (IntAct/BioGRID) [PMID 25416956]; MYPOP (BioGRID) [PMID 33961781]; NAV2 (BioGRID) [PMID 33961781]; NDE1 (BioGRID) [PMID 33961781]; NEK9 (BioGRID) [PMID 33961781]; NEMF (BioGRID) [PMID 33961781]; NHS (BioGRID) [PMID 33961781].
KXD1 interacts with NIF3L1 (IntAct/BioGRID) [PMID 16189514]; NIN (BioGRID) [PMID 33961781]; NUDT18 (IntAct/BioGRID/HPRD) [PMID 16189514]; NUMA1 (BioGRID) [PMID 33961781]; PEX5 (BioGRID) [PMID 33961781]; PGRMC2 (HPRD) [PMID 16189514]; PPP1R9B (BioGRID) [PMID 33961781]; PRDM11 (BioGRID) [PMID 33961781]; PRELID3A (BioGRID) [PMID 33961781]; PSMC3 (IntAct/BioGRID) [PMID 26186194, 28514442, 33961781]; PSMC3IP (BioGRID) [PMID 33961781]; PSMC4 (IntAct/BioGRID) [PMID 28514442]; PTP4A2 (BioGRID) [PMID 36300783]; RAB11FIP4 (BioGRID) [PMID 33961781]; RAB7A (BioGRID) [PMID 34432599]; RAB9A (IntAct/BioGRID) [PMID 29568061, 34079125]; RABEP1 (BioGRID) [PMID 33961781]; RABGAP1 (BioGRID) [PMID 33961781]; RABGEF1 (IntAct/BioGRID/HPRD) [PMID 16189514]; RAI14 (BioGRID) [PMID 33961781]; RNF183 (IntAct/BioGRID) [PMID 16189514]; RNF20 (BioGRID) [PMID 33961781]; RNF40 (BioGRID) [PMID 33961781]; RPL9 (IntAct/BioGRID) [PMID 25416956]; RPL9P7 (IntAct/BioGRID) [PMID 25416956].
KXD1 interacts with RPL9P8 (IntAct/BioGRID) [PMID 25416956]; RPRD1B (BioGRID) [PMID 33961781]; RPS7 (IntAct/BioGRID) [PMID 30021884]; RUFY1 (BioGRID) [PMID 33961781]; S100A2 (BioGRID) [PMID 33961781]; SH3BP1 (BioGRID) [PMID 33961781]; SLMAP (BioGRID) [PMID 33961781]; SNAPIN (BioGRID) [PMID 33961781]; SNX29 (BioGRID) [PMID 33961781]; SPAG5 (BioGRID) [PMID 33961781]; SPDL1 (BioGRID) [PMID 33961781]; SPICE1 (BioGRID) [PMID 33961781]; SRGAP2 (BioGRID) [PMID 33961781]; STX11 (IntAct/BioGRID/HPRD) [PMID 16189514]; STX5 (BioGRID) [PMID 33961781]; STXBP5 (BioGRID) [PMID 33961781]; TACC1 (BioGRID) [PMID 33961781]; TACC2 (BioGRID) [PMID 33961781]; TACC3 (BioGRID) [PMID 33961781]; TAX1BP1 (BioGRID) [PMID 33961781]; TCEA2 (IntAct/BioGRID) [PMID 21516116, 32296183]; TEX35 (BioGRID) [PMID 33961781]; TFIP11 (BioGRID) [PMID 33961781]; TMCC2 (BioGRID) [PMID 33961781]; TMF1 (BioGRID) [PMID 33961781].
KXD1 interacts with TNIK (BioGRID) [PMID 33961781]; TPM1 (IntAct/BioGRID/HPRD) [PMID 16189514, 25416956, 25910212, 26186194, 28514442, 32296183 and 1 more]; TPM3 (IntAct/BioGRID/HPRD) [PMID 16189514, 25416956, 25910212, 32296183, 33961781]; TRAF3IP1 (IntAct/BioGRID) [PMID 31413325, 33961781]; TRAF6 (BioGRID) [PMID 33961781]; TRAF7 (BioGRID) [PMID 33961781]; TRAK2 (BioGRID) [PMID 33961781]; TRIM24 (BioGRID) [PMID 33961781]; TRIM27 (BioGRID) [PMID 33961781]; TRIML2 (IntAct/BioGRID) [PMID 28514442, 33961781]; TRIOBP (BioGRID) [PMID 33961781]; TRIP11 (BioGRID) [PMID 33961781]; UBB (BioGRID) [PMID 33961781]; USE1 (BioGRID) [PMID 33961781]; UTP6 (IntAct/BioGRID) [PMID 16189514]; VPS26A (BioGRID) [PMID 33961781]; VPS26B (BioGRID) [PMID 33961781]; VPS35 (BioGRID) [PMID 33961781]; VPS51 (BioGRID) [PMID 33961781]; VPS52 (BioGRID) [PMID 33961781]; WHAMMP3 (BioGRID) [PMID 33961781]; WTAP (IntAct/BioGRID) [PMID 29507755, 33961781]; ZBTB25 (IntAct/BioGRID/HPRD) [PMID 16189514]; ZC4H2 (IntAct/BioGRID/HPRD) [PMID 16189514, 33961781]; ZNF417 (IntAct/BioGRID) [PMID 25416956, 32296183].
KXD1 is in a complex with BLOC1S1 (IntAct/CORUM) [PMID 14681455, 25898167]; BLOC1S2 (IntAct/CORUM) [PMID 14681455, 25898167]; BORCS5 (IntAct/CORUM) [PMID 14681455, 25898167]; BORCS6 (IntAct/CORUM) [PMID 14681455, 25898167]; BORCS7 (IntAct/CORUM) [PMID 14681455, 25898167]; BORCS8 (IntAct/CORUM) [PMID 14681455, 25898167]; SNAPIN (IntAct/CORUM) [PMID 14681455, 25898167].